L-lysine transmembrane import into vacuole
Schizosaccharomyces pombe, Gene Ontology annotations

The directed movement of L-lysine into the vacuole across the vacuolar membrane.

Identifier: GO:0090517
Parent terms: is a lysine transport; is a basic amino acid transmembrane import into vacuole; is a L-lysine transmembrane transport
Aspect: biological process
Evidence codes: IMP mutant phenotype

Genes annotated directly (4):
- avt5 (vacuolar amino acid transmembrane transporter Avt5): involved in, IMP PMID:20388511; IMP (happens during cellular response to nitrogen starvation) PMID:20388511
- fnx1 (vacuolar amino acid transmembrane transporter Fnx1): involved in, IMP (happens during cellular response to nitrogen starvation) PMID:20388511
- fnx2 (vacuolar amino acid transmembrane transporter Fnx2): involved in, IMP PMID:18503766
- vba2 (vacuolar amino acid uptake transporter): involved in, IMP PMID:20944394
